# recombination nodule

Organism: Macaca mulatta
Source: Gene Ontology annotations
Aspect: cellular component
Evidence codes: IEA electronic annotation

An electron dense structure that is associated with meiotic chromosomes.

Genes annotated directly (1):
- MSH4 (mutS homolog 4): located in, IEA

Further genes annotated to more specific terms (1):
MLH1

Identifier: GO:0005713
Parent terms: is a cellular anatomical structure; part of condensed nuclear chromosome
Child terms with annotated genes: late recombination nodule (1)
